Organism: Homo sapiens
Source: Enrichr library Jensen DISEASES
Set type: genes associated with a disease
Resource: http://diseases.jensenlab.org/

Genes (19):
AMN, ATP12A, ATP4A, CBL, CBLIF, CD320, CUBN, GAST, LMBRD1, MMAA, MMAB, MMACHC, MMADHC, MMD, MMUT, MTR, TCN1, TCN2, TF

Gene list: Vitamin B12 deficiency
